hemangiomas
Homo sapiens, Harmonizome dataset GeneRIF Biological Term Annotations

Set type: biological term
Association: gene-biological term associations from literature-supported statements describing functions of genes
Measurement: association by literature curation

Genes (21):
- PROX1 (prospero homeobox 1)
- TEK (TEK receptor tyrosine kinase)
- CCNH (cyclin H)
- FGF2 (fibroblast growth factor 2)
- CDKN1C (cyclin dependent kinase inhibitor 1C)
- RPS6KB1 (ribosomal protein S6 kinase B1)
- LYVE1 (lymphatic vessel endothelial hyaluronan receptor 1)
- SLC2A1 (solute carrier family 2 member 1)
- ESR2 (estrogen receptor 2)
- AIF1 (allograft inflammatory factor 1)
- FLT1 (fms related receptor tyrosine kinase 1)
- VEGFA (vascular endothelial growth factor A)
- IDH1 (isocitrate dehydrogenase (NADP(+)) 1)
- WT1 (WT1 transcription factor)
- CDK7 (cyclin dependent kinase 7)
- DIO1 (iodothyronine deiodinase 1)
- IGF2 (insulin like growth factor 2)
- TNFSF10 (TNF superfamily member 10)
- ANG (angiogenin)
- LMO2 (LIM domain only 2)
- ANGPT2 (angiopoietin 2)
